Gene list: TG(18:2(9Z,12Z)/20:1(11Z)/18:3(9Z,12Z,15Z))
Species: Homo sapiens
Database: Harmonizome dataset HMDB Metabolites of Enzymes
Link: http://www.hmdb.ca/metabolites/HMDB52569
Set type: metabolite
Association: protein-metabolite associations by manual literature curation
Measurement: association by literature curation

Genes (34):
APOA1, APOA4, APOA5, APOB, APOC3, APOE, CD36, CEL, CES1, CETP, CPT1A, CPT1B, CPT2, DGAT1, DGAT2, LIPA, LIPC, LIPE, LIPF, LIPG, LPL, MGLL, MOGAT1, MOGAT2, MOGAT3,
MTTP, P4HB, PLB1, PNLIP, PNLIPRP1, PNLIPRP2, PNPLA3, PNPLA4, SLC27A1
